# MP:0010239 decreased skeletal muscle weight

Organism: Mus musculus
Source: Enrichr library MGI Mammalian Phenotype 2017
Set type: genes associated with a phenotype

Genes (14):
Barx2, Col12a1, Col6a3, Dmd, Efemp1, Fst, Hoxc10, Magel2, Mtor, Nos1, Pax7, Rps6kb1, Slc6a6, Wfikkn2
